folic acid binding
Xenopus laevis, Gene Ontology annotations

Binding to folic acid, pteroylglutamic acid. Folic acid is widely distributed as a member of the vitamin B complex and is essential for the synthesis of purine and pyrimidines.

Identifier: GO:0005542
Synonyms: folate binding; vitamin B9 binding; vitamin M binding
Parent terms: is a vitamin binding; is a carboxylic acid binding; is a modified amino acid binding; is a heterocyclic compound binding
Aspect: molecular function
Evidence codes: IEA electronic annotation

Genes annotated directly (3):
- slc19a1.L (solute carrier family 19 (folate transporter), member 1 L homeolog): enables, IEA
- ftcd.L (formimidoyltransferase cyclodeaminase L homeolog): enables, IEA
- ftcdnl1.L (uncharacterized XB5818974 L homeolog): enables, IEA
